GO term: D-serine transmembrane transport
Species: Mus musculus
Database: Gene Ontology annotations
Description: The process in which of D-serine, the D-enantiomer of 2-amino-3-hydroxypropanoic acid is transported across a lipid bilayer, from one side of a membrane to the other, by means of some agent such as a transporter or pore.
Identifier: GO:0042942
Parent terms: is a amino acid transmembrane transport; is a serine transport; is a D-amino acid transport; is a carboxylic acid transmembrane transport
Aspect: biological process
Evidence codes: IBA biological aspect of ancestor; IEA electronic annotation; IMP mutant phenotype; ISO sequence orthology

Genes annotated directly (2):
- Nfkbie (nuclear factor of kappa light polypeptide gene enhancer in B cells inhibitor, epsilon): involved in, ISO; IEA
- Slc7a10 (solute carrier family 7 (cationic amino acid transporter, y+ system), member 10): acts upstream of or within, IMP (occurs in forebrain) PMID:17432963; IMP (occurs in cerebellum) PMID:17432963 | involved in, IMP PMID:33707431; IBA
